acidic amino acid transmembrane transporter activity
Bos taurus, Gene Ontology annotations

Enables the transfer of acidic amino acids from one side of a membrane to the other. Acidic amino acids have side chains with a negative charge at pH 7.3.

Identifier: GO:0015172
Parent terms: is a amino acid transmembrane transporter activity
Child terms with annotated genes: L-glutamate transmembrane transporter activity (12); L-aspartate transmembrane transporter activity (7)
Aspect: molecular function
Evidence codes: IEA electronic annotation; ISS sequence or structural similarity

Genes annotated directly (4):
- SLC1A3 (solute carrier family 1 member 3): enables, IEA
- SLC25A12 (solute carrier family 25 member 12): enables, IEA
- SLC25A13 (solute carrier family 25 member 13): enables, IEA
- SLC38A2 (solute carrier family 38 member 2): enables, ISS

Further genes annotated to more specific terms (10):
- SLC1A1 (solute carrier family 1 member 1)
- SLC1A4 (solute carrier family 1 member 4)
- SLC25A22 (solute carrier family 25 member 22)
- UCP2 (uncoupling protein 2)
- SLC7A11 (solute carrier family 7 member 11)
- SLC38A6 (solute carrier family 38 member 6)
- SLC17A7 (solute carrier family 17 member 7)
- SLC17A6 (solute carrier family 17 member 6)
- SLC1A7 (solute carrier family 1 member 7)
- SLC1A5 (solute carrier family 1 member 5)
